# Elevated circulating fibroblast growth factor 23 concentration

Organism: Homo sapiens
Source: Human Phenotype Ontology gene annotations

The concentration of fibroblast growth factor 23 in the blood circulation is above the upper limit of normal.

Genes with this phenotype in their diseases (1):
- PHEX (phosphate regulating endopeptidase X-linked): X-linked hypophosphatemia (ORPHA:89936, occasional)

Identifier: HP:6000407
Synonyms: Elevated FGF23
Parent terms: is a Abnormal circulating fibroblast growth factor 23 concentration
